Organism: Homo sapiens
Source: Rat Genome Database disease ontology annotations
Evidence codes: IAGP association of genotype and phenotype; ISS sequence or structural similarity

Genes annotated directly (1):
- SCN11A (sodium voltage-gated channel alpha subunit 11): IAGP from OMIM; IAGP from ClinVar PMID:16199547; IAGP from ClinVar PMID:17576681; 13 more

Disease: hereditary sensory and autonomic neuropathy type 7
A hereditary sensory and autonomic neuropathy characterized by insensitivity to pain, mild muscle weakness, delayed motor development, hyperhidrosis and gastrointestinal dysfunction that has material basis in heterozygous mutation in the SCN11A gene on chromosome 3p22.
Identifier: DOID:0070149
Synonyms: congenital insensitivity to pain with gastrointestinal dysfunction and hyperhidrosis; hereditary sensory and autonomic neuropathy, type VII; HSAN7; HSAN VII
Parent terms: is a hereditary sensory and autonomic neuropathy; is a autosomal dominant disease; is a Congenital Pain Insensitivity
